Organism: Homo sapiens
Source: Harmonizome dataset GeneRIF Biological Term Annotations
Set type: biological term
Association: gene-biological term associations from literature-supported statements describing functions of genes
Measurement: association by literature curation

Genes (8):
- BAZ2A (bromodomain adjacent to zinc finger domain 2A)
- CCAR2 (cell cycle and apoptosis regulator 2)
- HOXA9 (homeobox A9)
- KAT8 (lysine acetyltransferase 8)
- MSL1 (MSL complex subunit 1)
- MSL2 (MSL complex subunit 2)
- MSL3 (MSL complex subunit 3)
- SIRT1 (sirtuin 1)

Gene list: mof
